Organism: Homo sapiens
Source: ChEA3 tissue library, cervix
Content: genes co-expressed with the factor in samples of this tissue

Co-expressed genes (300):
SSX7 RPL15P4 FABP2 MRPL32P1 RPL39P5 RP11-59H1.1 MPL TEX13C RP11-1167A19.6 PKLR CTB-10G5.1 VHLL TNP2 RP11-559N14.6 AC092066.6 ITIH3 AP000648.6 AC020550.7 EFCAB8 MROH2A HLA-V RP4-597N16.1 OR10B1P SLC25A20P1 RPS29P6
RP11-158M2.6 AMPD1 RP13-672B3.5 RBPJL ODF4 RPSAP71 RP11-681L4.1 AC064853.3 OR7E23P ACTBP14 SPATA32 ABCG8 CDC27P1 RP11-40B20.1 RP11-457P14.6 RP11-270F18.2 TRPS1 RP11-313H3.1 FCAMR MAP2K3 ZNF33CP NPM1P46 MCCD1 RP11-385D13.1 GNAT1
CTD-2182N23.1 RBM47 CABLES2 AC073551.1 COX6CP15 XXBAC-BPG16N22.5 TP53TG5 RP11-434I12.5 TTC21A MATN4 NDUFB8P2 MGAT4C COL23A1 AP001425.14 RPSAP69 PROZ CACNG5 RP11-179H18.8 CTC-311G1.1 NR5A1 KRABD2 RP11-739N20.3 QRFP SOWAHD CDC42EP2
OR11H4 AKR1B1P6 SLC25A2 FAM181B PPIAP25 AC002056.3 RP11-681L4.2 RPL7P35 RP11-486O13.5 RP11-147B8.4 CYP51A1P2 PRKCE NRN1 GRAP ATP6V1E1P1 CFAP141 AL590762.6 AC016696.1 CRB2 TTC24 RP11-849F2.7 ATP2B2 CTD-2299I21.1 CAPN12 WDR95P
AL590762.7 DENND2B CTD-2552B11.3 METTL25B RP11-712L6.8 RP11-713C19.1 GPRC5D DLEC1P1 FOXL1 COLEC11 METRNL RP11-718M20.5 KIF17 RP4-633H17.2 ACE3P RP5-930J4.5 COX6CP11 ITIH2 RXFP3 GP1BA TMBIM7P MC3R KRT8P29 SNAPC5 FFAR1
SLC25A39P2 PI4K2A KARS1P2 ERVW-2 GNAI2P2 RP11-63P12.2 AC079753.4 RP11-685B14.3 UCN2 CTD-2267D19.7 CTC-311G1.2 PSD RP11-215P8.1 CPN2 LIF FNDC7 RP11-529F4.1 KLF10 RP11-814E24.1 RAD23BP2 AC005477.1 ITGB1BP2 CYTH1 CAND2 VWA3A
SLC6A13 CSNK1E AMOTL2 AC083855.5 THRAP3P1 RBBP8NL MAMSTR AC133644.3 TNN AC073072.6 RP11-134G8.2 CTD-2515H24.1 DUSP4 KLK4 AC005682.6 OTP BEST4 TEX101 FOXC2 RP11-430C7.2 DRC9 MC5R OR11M1P PGBD5 EIF4E
CELA2A NUAK2 IFNA7 RP11-548K12.1 ASNSP6 PNLDC1 CTB-49A3.1 INF2 DNM1P38 CH507-254M2.5 RP11-535M15.2 CELA2B SLC23A1 LDLRAD4 MTND3P21 PPIAP17 ESRRG RPS27P1 FBXW10 BCL3 ADAMTSL4 EPGN IFNWP18 ANKRD20A19P RP11-618M23.1
RAB3C ASB11 GSTO2 FCF1P6 NOS2P1 LAGE3P1 RP1-192P9.1 VTI1BP2 KATNB1 DBX1 EPHX3 RP11-407N17.2 MED28P1 ST6GALNAC2 LYARP1 RP11-184C23.4 RP11-534P19.1 HMGB3P5 PCDHB18P RP1-182O16.2 KLHL25 RPS6KL1 RP11-561G1.3 NDUFB4P7 RP11-6F2.3
RP11-255B23.1 NDUFA5P9 RP11-339F13.2 CMIP CSRNP1 B3GAT3P1 IFNA10 PRR13P4 OPALIN RAPSN PHOX2B GPR45 RP11-642D6.1 GNG7 BTF3P6 EFL1P2 ABCB11 HPX AC008171.1 IFNA14 SBK1 RPS15AP7 RP11-430G17.1 COX4I1P1 KRT8P28
SYS1 MCF2L BCAR3 KLHL35 RPP40P2 BNIPL GPR151 SLC9A3P3 GPX3 AC068491.3 ALG1L13P PHLDA3 CMKLR2 RP11-391L3.5 RAB11FIP4 PATL2 CFAP74 SPTA1 SFTPA1 BICD1P1 ENTR1P2 TREML1 RP11-1109M24.12 SPINK4 TTC34
SLC25A5P9 CYCSP52 TNIP1 KCNJ1 AC064836.3 RP11-117N2.2 VN1R2 AC144838.2 EDDM3DP RP11-529A4.10 TRAV7 ZYXP1 RP11-96J19.4 RP11-266I3.8 SYF2P1 RP11-446E9.1 MECOM ASB17 RP11-296L22.7 FHL2 CH507-154B10.3 IFNWP9 TMPRSS7 SMARCE1P3 SLC31A1P1

Transcription factor: ONECUT1 (one cut homeobox 1)
